Organism: Rattus norvegicus
Source: Gene Ontology annotations
Aspect: biological process
Evidence codes: ISO sequence orthology; ISS sequence or structural similarity

Genes annotated directly (3):
- Pdgfa (platelet derived growth factor subunit A): involved in, ISS; ISO
- Pdgfb (platelet derived growth factor subunit B): involved in, ISS; ISO
- Pdgfrb (platelet derived growth factor receptor beta): involved in, ISS; ISO

GO term: positive regulation of metanephric mesenchymal cell migration by platelet-derived growth factor receptor-beta signaling pathway
Any process that increases the frequency, rate or extent of metanephric mesenchymal cell migration resulting from the platelet-derived growth factor receptor-beta signaling pathway.
Identifier: GO:0035793
Synonyms: positive regulation of metanephric mesenchymal cell migration by betaPDGF receptor signaling pathway; positive regulation of metanephric mesenchymal cell migration by PDGF receptor-beta signaling pathway; positive regulation of metanephric mesenchymal cell migration by PDGFR-beta signaling pathway; positive regulation of metanephric mesenchymal cell migration by platelet-derived growth factor receptor-beta signalling pathway
Parent terms: is a regulation of metanephric mesenchymal cell migration by platelet-derived growth factor receptor-beta signaling pathway; is a positive regulation of metanephric mesenchymal cell migration
